Organism: Drosophila melanogaster
Source: FlyEnrichr library GO Biological Process GeneRIF Predicted zscore
Set type: genes predicted for the term from their co-expression with genes already linked to it

Genes (28):
aop, cnk, Cul4, CycY, Cyfip, Dark, emb, ena, Ge-1, Hem, Hipk, Kdm2, Klp61F, kuz, mei-41, Nup214, Pak3, pds5, Pi3K92E, robo1, Sec6, SMC1, Spc105R, spi, Src42A,
trr, Vang, vimar

Gene set: axon extension (GO:0048675)
